diacylglycerol metabolic process
Homo sapiens, Harmonizome dataset GO Biological Process Annotations

The chemical reactions and pathways involving diacylglycerol, a glyceride in which any two of the R groups (positions not specified) are acyl groups while the remaining R group can be either H or an alkyl group. (Gene Ontology, GO_0046339)

Link: http://amigo.geneontology.org/amigo/term/GO:0046339
Set type: biological process
Association: gene-biological process associations from curated gene annotations
Measurement: association by literature curation

Genes (13):
- DGAT1 (diacylglycerol O-acyltransferase 1)
- DGKK (diacylglycerol kinase kappa)
- PGS1 (phosphatidylglycerophosphate synthase 1)
- APOA2 (apolipoprotein A2)
- LIPE (lipase E, hormone sensitive type)
- DGAT2 (diacylglycerol O-acyltransferase 2)
- GPAT4 (glycerol-3-phosphate acyltransferase 4)
- DAGLA (diacylglycerol lipase alpha)
- MOGAT2 (monoacylglycerol O-acyltransferase 2)
- MOGAT1 (monoacylglycerol O-acyltransferase 1)
- PLCE1 (phospholipase C epsilon 1)
- DGKD (diacylglycerol kinase delta)
- ANG (angiogenin)
